Organism: Danio rerio
Source: Gene Ontology annotations
Aspect: biological process
Evidence codes: IBA biological aspect of ancestor; IDA direct assay; IEA electronic annotation; IMP mutant phenotype; ISS sequence or structural similarity

Genes annotated directly (6):
- slc5a8l (solute carrier family 5 member 8, like): involved in, ISS
- slc26a4 (solute carrier family 26 member 4): acts upstream of or within, IMP PMID:19801433
- pacc1: involved in, IDA PMID:31023925
- glra4a (glycine receptor, alpha 4a): acts upstream of or within, IDA PMID:11274795
- slc12a10.2 (solute carrier family 12 member 10, tandem duplicate 2): acts upstream of or within, IMP PMID:19279294 | involved in, IBA
- slc26a5 (solute carrier family 26 member 5): acts upstream of or within, IDA PMID:17442754

Genes annotated directly: involved in, IEA (13):
- gabra2b (gamma-aminobutyric acid type A receptor subunit alpha2b)
- glrba (glycine receptor, beta a)
- clcn3 (Cl-/H+ antiporter 3)
- gabrg1 (gamma-aminobutyric acid type A receptor subunit gamma1)
- gabra1 (gamma-aminobutyric acid type A receptor subunit alpha1)
- gabrg2 (gamma-aminobutyric acid type A receptor subunit gamma2)
- clcn5a (Cl-/H+ antiporter 5a)
- slc6a14 (solute carrier family 6 member 14)
- cftr (CF transmembrane conductance regulator)
- glra1 (glycine receptor, alpha 1)
- clcn5b (Cl-/H+ antiporter 5b)
- gabrg3 (gamma-aminobutyric acid type A receptor subunit gamma3)
- clcn1b

Genes annotated directly: involved in, IEA; IBA (4):
bsnd, clcn1a, clcn2b, clcn6

Genes annotated directly: involved in, IBA (9):
- clic6
- slc12a1 (solute carrier family 12 member 1)
- slc12a10.3 (solute carrier family 12 member 10, tandem duplicate 3)
- slc12a2 (solute carrier family 12 member 2)
- slc12a3 (solute carrier family 12 member 3)
- slc12a4 (solute carrier family 12 member 4)
- slc12a5b (solute carrier family 12 member 5b)
- slc12a7a (solute carrier family 12 member 7a)
- slc12a7b (solute carrier family 12 member 7b)

Further genes annotated to more specific terms (51):
ano2a, ano2b, gabrr2a, gabra5, gabrb1, mfsd8, slc25a14, slc12a8, zgc:153039, gabrb3, gabra6a, gabrb4, slc6a2, ano6, slc17a6b, slc4a2b, ano10a, ttyh2, gabra2a, best2, abcc4, best1, glra3, best4, ttyh3b,
slc26a6.2, slc26a1, ttyh3a, gabrb2a, gabrp, ttyh2l, slc12a10.1, clcc1, ttyh1, slc4a3, gabrr3b, slc26a2, clic2, slc4a2a, gabra6b, slc12a5a, slc17a6a, slc26a10, slc12a6, slc17a8, slc12a2l, slc26a6l2, gabrz, gabrr1, slc12a9,
gabrd

GO term: chloride transport
The directed movement of chloride into, out of or within a cell, or between cells, by means of some agent such as a transporter or pore.
Identifier: GO:0006821
Parent terms: is a monoatomic anion transport; is a inorganic anion transport
Child terms with annotated genes: chloride transmembrane transport (79)
